Ochotona hyperborea: curated Gene Ontology annotations
Source: UniProt-GOA
Evidence codes: ISS sequence or structural similarity

mitochondrial inner membrane (cellular component, GO:0005743)
- MT-CYB (Cytochrome b): located in, ISS
